Gene set: Acromicria
Species: Homo sapiens
Database: Harmonizome dataset DisGeNET Gene-Disease Associations
Link: https://www.disgenet.org/browser/0/1/0/C1386091
Set type: disease
Association: gene-disease associations curated from genetic association studies
Measurement: genetic association by data aggregation from genome-wide association and other genetic association studies

Genes (7):
HERC2, MAGEL2, MKRN3, NDN, NPAP1, SNRPN, UROD
